Wnt protein secretion
Gallus gallus, Gene Ontology annotations

The controlled release of a Wnt protein from a cell.

Identifier: GO:0061355
Parent terms: is a protein secretion; is a signal release
Aspect: biological process
Evidence codes: IBA biological aspect of ancestor; IEA electronic annotation

Genes annotated directly (1):
- WLS (wntless Wnt ligand secretion mediator): involved in, IBA; IEA
